# pyridoxal 5'-phosphate biosynthetic process

Organism: Candida dubliniensis CD36
Source: Gene Ontology annotations
Aspect: biological process
Evidence codes: IEA electronic annotation

The chemical reactions and pathways resulting in the formation of pyridoxal phosphate, pyridoxal phosphorylated at the hydroxymethyl group of C-5, the active form of vitamin B6.

Genes annotated directly (2):
- SNZ1 (pyridoxine biosynthesis protein): acts upstream of or within, IEA
- SNO1 (putative pyridoxal 5'-phosphate synthase): acts upstream of or within, IEA

Further genes annotated to more specific terms (2):
- BUD16 (putative pyridoxal kinase)
- CD36_61840 (putative pyridoxal kinase)

Identifier: GO:0042823
Synonyms: active vitamin B6 biosynthesis; active vitamin B6 biosynthetic process; pyridoxal phosphate anabolism; pyridoxal phosphate biosynthesis; pyridoxal phosphate formation; pyridoxal phosphate synthesis
Parent terms: is a vitamin B6 biosynthetic process; is a pyridoxal 5'-phosphate metabolic process; is a aldehyde biosynthetic process; is a organophosphate biosynthetic process
Child terms with annotated genes: pyridoxal 5'-phosphate salvage (2)
